# Systemic candidiasis

Organism: Homo sapiens
Source: Enrichr library Rare Diseases GeneRIF ARCHS4 Predictions
Set type: genes associated with a disease
Resource: https://www.ncbi.nlm.nih.gov/gene/about-generif

Genes (200):
ABTB1, AC018755.18, ACSL1, ADAM8, ADGRE2, ADGRE3, ADGRE5, ADGRG3, AKNA, ALOX5, AOAH, APBB1IP, APOBEC3A, APOBR, AQP9, ARAP1, ARHGAP25, ARHGAP26, ARHGAP27, ARHGAP30, ARHGAP45, ARHGAP9, ARRB2, ATG16L2, BCL6,
BIN2, BTN3A1, C19orf38, C5AR1, CCDC88B, CCR1, CCR3, CD300LB, CDC42SE1, CEACAM3, CFP, CHST15, CLEC12A, CLEC4E, CORO1A, CPPED1, CR1, CSF2RB, CSF3R, CTSS, CXCR2, CYP4F3, CYTH4, DENND3, DOCK8,
DOK3, DPEP2, DYSF, EFHD2, EVI2B, FAM157A, FCGR1A, FCGR1BP, FCGR2C, FCGR3A, FCGR3B, FCN1, FFAR2, FGD3, FGL2, FGR, FMNL1, FPR1, FPR2, FRAT1, FRAT2, GCA, GIMAP4, GLIPR2, GLT1D1,
GMIP, GPSM3, HCG27, HCK, HCLS1, HK3, HLA-A, HLA-B, HLA-C, HLA-E, HRH2, ICAM3, IFITM2, IGSF6, IL17RA, IL1R2, IL6R, IRF1, ITGAM, ITGAX, ITM2B, JAML, KCNE3, LCP1, LILRA1,
LILRA2, LILRA5, LILRA6, LILRB2, LILRB3, LITAF, LLNLF-173C4.2, LRRC25, LRRK2, LSP1, LYN, MEFV, MEGF9, MMP25, MNDA, MOB3A, MPEG1, MSRB1, MX2, MXD1, MYD88, MYO1F, NADK, NAMPT, NBEAL2,
NCF1, NCF1B, NCF1C, NCF2, NCF4, NFAM1, NHSL2, NIBAN1, NLRC4, NLRP12, NOD2, OSCAR, P2RY13, PADI4, PHOSPHO1, PIK3CD, PILRA, PLBD1, PLCB2, PLXNC1, PPP1R18, PREX1, PRKCD, PROK2, PSTPIP1,
PTAFR, PTPRC, R3HDM4, RASGRP4, RASSF2, RGS14, RIPOR2, RNF149, RP11-206L10.2, S100A9, SECTM1, SELL, SELPLG, SIGLEC14, SIGLEC5, SIGLEC9, SIRPB1, SIRPB2, SLC11A1, SLC12A6, SLC12A9, SLC46A2, SMAP2, SORL1, SPI1,
SSH2, STEAP4, TAGAP, THEMIS2, TLR1, TLR2, TLR4, TLR6, TLR8, TMEM154, TMEM71, TNFRSF10C, TNFRSF1B, TREM1, TREML2, TXNIP, VASP, VNN2, VSIR, WAS, WIPF1, XPO6, YPEL3, ZBP1, ZDHHC18
